MDM2/MDM4 family protein binding (GO:0097371)
Mus musculus, miEAA, GO Annotations indirect mature

microRNAs (23):
- mmu-miR-10a-5p
- mmu-miR-10b-5p
- mmu-miR-1191a
- mmu-miR-124-3p
- mmu-miR-129-5p
- mmu-miR-138-5p
- mmu-miR-15a-5p
- mmu-miR-185-5p
- mmu-miR-1948-3p
- mmu-miR-203-3p
- mmu-miR-20a-5p
- mmu-miR-22-3p
- mmu-miR-27a-5p
- mmu-miR-3061-3p
- mmu-miR-3064-3p
- mmu-miR-3473a
- mmu-miR-467b-5p
- mmu-miR-467e-5p
- mmu-miR-467h
- mmu-miR-615-5p
- mmu-miR-694
- mmu-miR-882
- mmu-miR-92a-3p
